Transcription factor: GATAD2A (GATA zinc finger domain containing 2A)
Species: Homo sapiens
Database: ChEA3 tissue library, breast
Content: genes co-expressed with the factor in samples of this tissue

Co-expressed genes (300):
CARM1, NACC1, HCFC1, CHERP, TCF3, IRAK1, HNRNPUL1, PRRC2A, SPINDOC, PCNX3, WIZ, KLC2, TAF6, PIK3R2, SAMD1, CIZ1, BCL9L, RPL18A, SMARCA4, FOXK1, RAVER1, PTBP1, EP400, FZD9, PDAP1,
LMNB2, H2AX, FARSA, BRD4, CCDC124, INCENP, KHSRP, MAZ, POM121, FBRSL1, ZNF598, GDF1, CCDC86, CDT1, MYPOP, LRRC61, MRPL4, DDX54, CTU2, TMEM250, POM121C, SRM, SETD1B, CCDC85B, SLC19A1,
MEX3D, LARP1, ZNF787, UPF1, DUSP9, TET3, RAD23A, MLXIP, WDR5, ARMC6, PIAS4, WRNIP1, RITA1, VARS1, DHX37, TTYH3, PPRC1, CERS1, SF3B2, ADRM1, TNPO2, FOXM1, ARHGDIA, SPATA2, TMEM161A,
EPS15L1, DNMT1, CCDC85C, RP11-73B2.3, PPP1R14B, RTN4RL2, POU2AF3, DNAAF5, ADISSP, RP11-435I10.5, ZC3H4, RRP1B, DDX49, REXO4, CENPB, PPM1G, HNRNPAB, MRPS2, SOX12, RAI1, TLNRD1, NR2C2AP, TOMM40, ENTREP3, TRRAP,
ATG4D, GNB2, SLX9, RPP25, DAZAP1, MSI1, NUP62, FBXL19, U2AF2, PPAN, POP7, ZNRF1, NEFH, RAB35, CHAF1A, SAPCD2, SPTBN2, CSK, POLD1, MAP3K11, LIMK1, TAF4, NR2F6, SUPT16HP1, AP5B1,
NSD2, PWWP2B, RBM14, ZNF777, PRRC2B, RCE1, G6PD, KEAP1, BRPF3, ZC3H18, GBX1, GIPC1, FTLP13, ZNF282, FNDC3CP, PGAM5, NCOR2, RP11-812E19.10, ADAM11, HNRNPUL2-BSCL2, TTLL12, MTCO1P5, GTPBP3, UHRF1, ATAD3A,
PRKACA, SLC4A2, NELFB, RBM42, KMT5A, FNDC10, F8A1, COX6B1P3, NHSL1, TACC3, MKI67, ABHD8, GNA12, CAMSAP1, ZNRD2, OR4P4, EIF4G1, TMEM201, ALYREF, CDH24, RP11-161N3.3, DOT1L, POLR2A, PCBP1, CDCA4,
FBXL14, TMEM52, RAB8A, HCN2, CREBBP, CBARP, MED22, GET3, RP11-44N21.2, SF3B4, SRF, PRKCSH, PKMYT1, MCM7, SERF1AP1, MPV17L2, TSC22D4, RAB3A, PACS1, RP11-373N22.4, MTA2, TMEM109, RNASEH2A, HES6, BAG6,
RTL8B, SART1, ECSIT, IMP4, CTD-2342N23.2, TRMT61A, COPE, MOSPD3, PPP1R26, RP11-1072C15.7, KRT80, PPP6R1, MRGBP, QTRT1P1, BCL2L12, ILF3, ZNF592, REPIN1, RP11-80H5.5, FOXC1, SZRD1, CLN6, FAM50B, TSPY1, PLK1,
ZNF142, PKN1, ZNF316, PGP, FAM171A2, RNF126, PPDPF, RP11-19J3.5, ENTR1, MTND1P1, GM2AP2, YDJC, CNNM3, MAPRE1P3, FCF1P10, ZNRF2P1, ZNF628, CTB-152G17.5, NUCLEOLIN, AC004386.3, TRAF3, RP11-229C3.4, TSPY14P, FAM89B, RP4-800M22.2,
RP11-457D20.1, AC140725.7, ZNF48, ELOCP35, KRTAP19-11P, C8orf82, CDY5P, CDY9P, FLNA, RP11-603B24.2, RNF44, STRN4, MFHAS1, RP11-738O11.12, RPS2, AC000111.4, RP11-566H16.1, AC005740.4, OFD1P8Y, YBX1, MEN1, RP11-20E23.1, TRIP6, RP11-288D15.1, KRTAP13-6P,
FAM53B, ELOF1, CENPO, PEDS1-UBE2V1, TIMM29, TENT4A, SSX14P, KXD1, SAP130, CDCA5, KRTAP15-1, LSM1P1, ANKS1A, CTD-2210A23.1, AC011225.1, PPP4C, OR5F1, RP11-43A1.1, ZBTB12, TAS2R60, ZFPM1, RTL8A, GSK3A, RPUSD1, ZDHHC18
